Gene list: Heparin induced thrombocytopenia
Species: Homo sapiens
Database: Enrichr library Rare Diseases AutoRIF Gene Lists
Set type: genes associated with a disease
Resource: https://amp.pharm.mssm.edu/geneshot/

Genes (194):
RHOA, LAMP2, SERPINA5, CD7, HLA-DRA, POR, TRAP1, CEL, TES, MPL, MCC, CAPS, APP, FST, KIR2DS5, PKD2, CCR1, CFI, SYK, FCGR2A, BID, VWF, MIP, TTPA, MALL,
PTS, HGF, ZNF85, KIN, ADAMTS13, ALOX5, CD44, CXCL1, TNN, POLE, SULF2, ERAS, UBC, GAL, IDE, ARC, CD36, C2, KY, CIT, CD80, ACP1, PPBP, DDR1, CHAD,
POMP, HAT1, CD63, CCR3, LOX, AK2, TGFB1, ATM, ACD, TPO, SELP, TEC, GAN, ASL, IL10, PECAM1, CCR4, STS, OLAH, GDNF, ICAM1, BCR, JAK2, VEGFA, FCGR3A,
CCS, SRI, NATP, CD151, GLA, CIC, ADA, SCT, NOTCH2, FH, PIP, PF4V1, RECK, SERPING1, MBP, MSN, TF, BSN, CAST, EPO, HMGB1, STH, ANG, APC, FDPS,
TERT, TTR, EGFR, KARS1, IL6, MTHFR, PF4, RET, C5, LCN2, KIT, CXCR4, MAK, ITCH, HP, LUM, CD24, AIDA, RHO, CD14, BAD, ABO, LTA, ADAMTS16, MAL,
MSC, SRC, LSR, ICE1, MVD, MARCO, IVL, ELL, NNT, CD83, CD9, HLA-DRB3, ICAM3, CYP3A5, TAT, CD4, CD34, AGA, SPR, CA2, PADI4, LAT, CR2, CXCR3, CXCR2,
CYP3A4, PRM1, CD40, GPT, TNF, TLR4, C9, GPI, MED1, PALM, IL11, PTPRJ, TLE5, FGF2, ERFE, GPR65, FRY, LYN, CAD, IVD, COIL, DUSP2, CD5, GALT, REN,
ADRA2A, TFPI, FCGR1A, MCTP2, ACE, LARS1, POLI, NMS, MOS, C3, HPN, SCD, TG, RAG1, CD86, P2RY12, F2, CRP, CYP2C9
